methyprylon
Homo sapiens, DSigDB

Evidence: text mining of abstracts

Genes named with it (127):
- DPP4 (dipeptidyl peptidase 4): PMID 23268029, 21707985, 24379520, 24379520, 24379520
- PPARG (peroxisome proliferator activated receptor gamma): PMID 20179201, 20949875, 24884830, 21255596, 22197650
- KRT5 (keratin 5): PMID 21251036, 25047506, 24628673, 23599161, 24061404, 24915817
- DES (desmin): PMID 20713183, 20971945, 22257875, 20850700, 20156773, 22913601
- TTR (transthyretin): PMID 20569671, 20715466, 20381118, 20381118, 24142783
- DDR2 (discoidin domain receptor tyrosine kinase 2): PMID 21411555, 24467833, 23881852, 21047926, 19890272, 19890272
- PTH (parathyroid hormone): PMID 20438540, 21715073, 21447930, 21989849, 22011886, 23042437
- SDC1 (syndecan 1): PMID 24557177, 24457669, 23988031, 23988031, 22924047, 20654153
- AKR1B1 (aldo-keto reductase family 1 member B): PMID 21865121, 21440997, 25103648, 22944061, 25006283
- IL6 (interleukin 6): PMID 22685717, 21879468, 21879468, 22486288, 20226914, 20184247
- RHO (rhodopsin): PMID 19604155, 23958842, 23584703, 22185187, 21769537, 23860561
- CD79A (CD79a molecule): PMID 24825804, 24467775, 24525501, 24852241, 24000236, 23023915
- NTM (neurotrimin): PMID 21868209, 20846814, 21144251, 22313412, 20797909
- QPCT (glutaminyl-peptide cyclotransferase): PMID 19915451, 20173503, 22024295, 23399633, 20616180, 20607686
- CDH2 (cadherin 2): PMID 21528371, 24811274, 23589095, 23548313, 20860798, 20860798
- ALB (albumin): PMID 24357707, 24100447, 20936746, 24200280, 21625999, 22719194
- PAX5 (paired box 5): PMID 23020783, 24467775, 24525501, 24852241, 21490448, 21859738
- PPP1R12A (protein phosphatase 1 regulatory subunit 12A): PMID 22289504, 22645050, 24173190, 23075171, 24901405, 24886161
- S100A1 (S100 calcium binding protein A1): PMID 22325752, 24247582, 22421295, 20445300, 20156773, 21600742
- CD7 (CD7 molecule): PMID 21835473, 23914062, 24466554, 24125743, 20507739, 21055173
- PNMA2 (PNMA family member 2): PMID 21460963, 23899414, 21353418, 24137948, 21280277
- CD55 (CD55 molecule (Cromer blood group)): PMID 22865685, 20846704, 21378545, 19740519, 21959308, 23217947
- CEBPZ (CCAAT enhancer binding protein zeta): PMID 22170090, 23826580, 24930467, 21079314, 23388086, 22612158
- CFB (complement factor B): PMID 24089133, 20711113, 24605345, 22971317, 21524326, 24491498
- ETFB (electron transfer flavoprotein subunit beta): PMID 21339017, 21251036, 21039745, 22777314, 21599956, 20364337
- MTR (5-methyltetrahydrofolate-homocysteine methyltransferase): PMID 20211910, 22641301, 21710622, 24686217, 23382691
- TCP1 (t-complex 1): PMID 23020972, 23140924, 19793761, 19615004, 21885365, 24300274
- MLANA (melan-A): PMID 20536669, 20536668, 23558574, 24811274, 21804391, 21182724
- THM (thymoma): PMID 20214359, 20214359, 21934216, 21934216, 20549461, 23360031
- BCL2 (BCL2 apoptosis regulator): PMID 21732334, 24575276, 23684509, 24247582, 21108607, 21424069
- HBB (hemoglobin subunit beta): PMID 21950230, 19932904, 24715630, 23710384, 23689482, 23464605
- PCNA (proliferating cell nuclear antigen): PMID 23928529, 20181359, 23197043, 21424069, 22944294, 21595849
- AURKB (aurora kinase B): PMID 22870601, 22121909, 20010283, 22878055, 23302337, 19740519
- COG3 (component of oligomeric golgi complex 3): PMID 22931913, 21166657, 20042852, 21818817, 23287985, 23694694
- NCAM1 (neural cell adhesion molecule 1): PMID 22885550, 20087045, 21352347, 23641717, 24762690, 23425357
- PTPRC (protein tyrosine phosphatase receptor type C): PMID 20306994, 23217947, 22328409, 24852241, 24399011, 21079314
- SMUG1 (single-strand-selective monofunctional uracil-DNA glycosylase 1): PMID 19246170, 22094993, 23455533, 22352061, 23579985, 20028927
- CXCL13 (C-X-C motif chemokine ligand 13): PMID 23684509, 19740519, 21164290, 21429356, 23073322, 20648479
- GFAP (glial fibrillary acidic protein): PMID 22198646, 21182724, 24448710, 22272059, 20374498, 22941225
- OPTN (optineurin): PMID 24596747, 24467833, 20634406, 24659185, 20136787
- TENM1 (teneurin transmembrane protein 1): PMID 23143907, 20525486, 21533952, 20445300, 23300224, 23972510
- EGFR (epidermal growth factor receptor): PMID 22700631, 22156674, 23811973, 24086072, 24086072, 21508733
- KRT19 (keratin 19): PMID 22870601, 23352032, 20583999, 23532502, 23073321, 21234707
- LYZ (lysozyme): PMID 22950818, 22141882, 24173190, 23075171, 22328409, 23051626
- POMC (proopiomelanocortin): PMID 24029797, 23873871, 21088471, 20662336, 22740318, 24532629
- CD2 (CD2 molecule): PMID 23016384, 23305738, 24466554, 24724400, 24455343, 23865576
- HYCC1 (hyccin PI4KA lipid kinase complex subunit 1): PMID 23053453, 24952601, 20574092, 23172629, 21293864, 24973528
- SLC22A2 (solute carrier family 22 member 2): PMID 24525501, 24852241, 23269081, 21424034, 21490448, 24000236
- KRT7 (keratin 7): PMID 20507405, 20218042, 23481349, 21264769, 20837800, 23240735
- CD4 (CD4 molecule): PMID 21987498, 24004854, 20845814, 23684509, 21515747, 22402699
- SNRPN (small nuclear ribonucleoprotein polypeptide N): PMID 23285458, 20181136, 21655642, 21496440, 19615014, 22953133
- PRG4 (proteoglycan 4): PMID 23645248, 23680448, 20929405, 21496440, 24716668, 22763653
- TMED1 (transmembrane p24 trafficking protein 1): PMID 22257836, 21776871, 22121909, 23313307, 20010283, 20837246
- TSC1 (TSC complex subunit 1): PMID 21108607, 22245843, 20433884, 20433884, 23757617, 22752956
- MPO (myeloperoxidase): PMID 20089015, 22187541, 23300224, 21804391, 20226914, 20688624
- SCG2 (secretogranin II): PMID 23434017, 21454229, 23480014, 24285106, 21530422, 23315333
- CKAP4 (cytoskeleton associated protein 4): PMID 23715517, 22961050, 20583999, 19796089, 23481349, 20837800
- LDHA (lactate dehydrogenase A): PMID 23622931, 20198461, 20192072, 21537144, 20687799, 22137163
- KRT6B (keratin 6B): PMID 21088471, 24516013, 23403140, 22691048, 22691048, 21654353
- USO1 (USO1 vesicle transport factor): PMID 20109093, 21343389, 22366253, 22366253, 21267586, 22388763
- DIANPH: PMID 21240874, 22555488, 22555488, 24977738, 23100177, 23100177
- IRF4 (interferon regulatory factor 4): PMID 23149704, 23149704, 21424034, 22251943, 24817972, 24724400
- COX8C (cytochrome c oxidase subunit 8C): PMID 20394049, 24973528, 20127431, 22134298, 22197650
- PGR (progesterone receptor): PMID 23117336, 24421854, 20586640, 23302337, 22944061, 19064588
- LGALS2 (galectin 2): PMID 19625759, 21175876, 20363921, 23532502, 22136270, 21234707
- CD8A (CD8 subunit alpha): PMID 23581795, 20845814, 24763809, 20388372, 21373174, 24412582
- MMP9 (matrix metallopeptidase 9): PMID 21454882, 21934214, 18952470, 23660123, 23988031
- NES (nestin): PMID 20337823, 20536663, 24030749, 20156773, 21280277, 21988102
- PRSS2 (serine protease 2): PMID 20002236, 22645050, 24137948, 22885550, 20654121, 23237280
- TP53 (tumor protein p53): PMID 21400910, 21982061, 20427942, 24441230, 21558397, 21108607
- MIB1 (MIB E3 ubiquitin protein ligase 1): PMID 20485155, 20485155, 22234124, 23237280, 22941225
- SYP (synaptophysin): PMID 23380462, 21727064, 20946316, 20087045, 20634406, 21801379
- AFP (alpha fetoprotein): PMID 20033326, 23860909, 22644412, 23679250, 23139654, 21802646
- CDT1 (chromatin licensing and DNA replication factor 1): PMID 23308321, 24834200, 20431481, 23339364, 24625390, 20834238
- IL2 (interleukin 2): PMID 21447930, 20404924, 22035892, 22035892, 21765962
- ENO1 (enolase 1): PMID 20594044, 20175936, 20583999, 21727064, 21600742, 20087045
- PR@: PMID 20187101, 19802640, 21496440, 21922186, 20076807
- F9 (coagulation factor IX): PMID 21196293, 21411555, 23667377, 19826838, 21558397, 21214962
- INS (insulin): PMID 24739851, 21173936, 21973236, 22296647, 23572405, 20886414
- MRPL23 (mitochondrial ribosomal protein L23): PMID 23684509, 22209342, 24274425, 21164290, 20628145, 21850986
- PHF11 (PHD finger protein 11): PMID 22971769, 20218042, 21264769, 20837800, 22363161, 23089288
- TNF (tumor necrosis factor): PMID 20020139, 23148793, 23872542, 22182752, 21778902, 24738256
- CD1A (CD1a molecule): PMID 21418394, 23167438, 22246150, 20589477, 20684213, 24604297
- GCK (glucokinase): PMID 24695416, 24027415, 22792684, 21274977, 23119219, 22196004
- SLC4A3 (solute carrier family 4 member 3): PMID 20706883, 21339017, 21478729, 23898267, 20434030, 22531174
- MYCN (MYCN proto-oncogene, bHLH transcription factor): PMID 23628823, 23659115, 22137163, 24108545, 23307190, 21267586
- HBA1 (hemoglobin subunit alpha 1): PMID 22329727, 23440358, 24715910, 21892538, 22996830, 22429827
- IGH (immunoglobulin heavy locus): PMID 23313307, 22498940, 22944294, 24000236, 22998442, 24565206
- SPN (sialophorin): PMID 22257836, 23578183, 24825804, 20654121, 24955711, 21055173
- NKX2-1 (NK2 homeobox 1): PMID 20796281, 20181359, 23730117, 23532502, 24452548, 21426803
- JUP (junction plakoglobin): PMID 22007601, 23724459, 23240735, 22418891, 23349472
- TNFRSF8 (TNF receptor superfamily member 8): PMID 22757777, 19702686, 23764526, 20002236, 22885550, 20861713
- HRAS (HRas proto-oncogene, GTPase): PMID 20427942, 24820091, 24820091, 24516056, 23957258, 25047506
- CD68 (CD68 molecule): PMID 22141882, 23991745, 20887107, 22257875, 24604297, 22929620
- PHETA1 (PH domain containing endocytic trafficking adaptor 1): PMID 22406610, 22766490, 22475052, 23675960, 23675960, 23791841
- BCL6 (BCL6 transcription repressor): PMID 22209342, 19740519, 24678684, 24131823, 24885870, 22498940
- CEACAM1 (CEA cell adhesion molecule 1): PMID 23638230, 24150892, 21879468, 22700033, 21118366
- SGCD (sarcoglycan delta): PMID 24638708, 24638394, 24638636, 24638707, 24638285, 24638460
- FCER2 (Fc epsilon receptor II): PMID 22257836, 21776871, 22121909, 22209342, 23258474, 24131823
- IGLL3P (immunoglobulin lambda like polypeptide 3, pseudogene): PMID 23142203, 21084023, 24743805, 19882500, 21340214, 20929405
- TG (thyroglobulin): PMID 23114422, 20583234, 20860423, 21104637, 23645248, 23426832
- REG3A (regenerating family member 3 alpha): PMID 20671617, 23530852, 24437168, 23702651, 24006219
- CDKN2A (cyclin dependent kinase inhibitor 2A): PMID 24922675, 20195062, 21570156, 24247582, 21108607, 21108607
- FUT4 (fucosyltransferase 4): PMID 19796089, 20861713, 24825804, 24525501, 24852241, 23269081
- KIT (KIT proto-oncogene, receptor tyrosine kinase): PMID 22336523, 23587226, 22146188, 22462325, 23694694, 21655642
- PLXNA3 (plexin A3): PMID 24748341, 21466590, 21416648, 23023915, 24718892, 20369480
- IL10 (interleukin 10): PMID 22685717, 21655313, 22290343, 20797909, 20404924, 21765962
- AZIN1 (antizyme inhibitor 1): PMID 23899414, 22821919, 22194389, 21415599, 21415599, 23811973
- SLC7A1 (solute carrier family 7 member 1): PMID 22605861, 24932362, 23683932, 24767111, 24970367
- VEGFA (vascular endothelial growth factor A): PMID 22799369, 20701083, 23329570, 20503106, 19716664, 22977712
- CD34 (CD34 molecule): PMID 22379325, 21881483, 22329727, 23440358, 22456515, 23204032
- PTEN (phosphatase and tensin homolog): PMID 21404710, 22446940, 21921783, 21943449, 24060070, 23904845
- CNC2 (Carney complex type 2, multiple neoplasia and lentiginosis): PMID 24144965, 20924687, 20548949, 19915019, 20190548, 19833579
- NRAS (NRAS proto-oncogene, GTPase): PMID 22931913, 21166657, 23694694, 24820091, 23957258, 21482206
- ACE (angiotensin I converting enzyme): PMID 20499262, 21402636, 23705129, 19838983, 23217947, 20803984
- CEACAM3 (CEA cell adhesion molecule 3): PMID 22819898, 23285458, 23352032, 22035862, 24765550, 20616436
- CSF2 (colony stimulating factor 2): PMID 20229774, 23792510, 21404614, 22611619, 23931813, 22853816
- MYOG (myogenin): PMID 24635971, 21921782, 24628673, 21512784, 22002440
- KRIT1 (KRIT1 ankyrin repeat containing): PMID 20143670, 23828392, 22261708, 24061404, 22531174
- CDK4 (cyclin dependent kinase 4): PMID 23308321, 24834200, 24942556, 20834238, 23747718
- VIM (vimentin): PMID 20625882, 23800162, 22770427, 24215660, 21085772, 22828769
- CYREN (cell cycle regulator of NHEJ): PMID 22391505, 23900631, 21603874, 24725673, 19945881, 22733940
- ACHE (acetylcholinesterase (Yt blood group)): PMID 22558507, 20642954, 21629160, 20622746, 23338642, 21082058
- ESR1 (estrogen receptor 1): PMID 22936184, 25031742, 22944061, 25006283, 20817893, 20369480
- MYC (MYC proto-oncogene, bHLH transcription factor): PMID 23659115, 21129063, 22020039, 24557254, 24362593, 24457746
- TACR2 (tachykinin receptor 2): PMID 24288553, 24398989, 23662851, 21325292, 24244368, 24244368
- MRS2 (magnesium transporter MRS2): PMID 21956627, 22000202, 24151744, 21853357, 23863688
